negative chemotaxis
Dictyostelium discoideum, Gene Ontology annotations

The directed movement of a motile cell or organism towards a lower concentration of a chemical.

Identifier: GO:0050919
Synonyms: chemoaversion; chemorepulsion
Parent terms: is a chemotaxis
Aspect: biological process
Evidence codes: IDA direct assay; IEA electronic annotation; IGI genetic interaction; IMP mutant phenotype

Genes annotated directly (5):
- aprA (PhoPQ-activated pathogenicity-related protein): involved in, IDA (part of asexual reproduction) PMID:22711818
- pakD (PAKA subfamily protein kinase): involved in, IEA
- pikA (phosphatidylinositol-4,5-diphosphate 3-kinase): acts upstream of or within, IGI with pikB PMID:17517960
- pikB (phosphatidylinositol-4,5-diphosphate 3-kinase): acts upstream of or within, IGI with pikA PMID:17517960
- pten (3-phosphatidylinositol 3-phosphatase): acts upstream of or within, IMP PMID:17517960
